Organism: Homo sapiens
Source: Rat Genome Database disease ontology annotations
Evidence codes: IAGP association of genotype and phenotype

Genes annotated directly (1):
- GAS2 (growth arrest specific 2): IAGP from OMIM

Disease: autosomal recessive nonsyndromic deafness 125
An autosomal recessive nonsyndromic deafness characterized by congenital nonsyndromic sensorineural hearing loss hat has material basis in homozygous mutation in the GAS2 gene on chromosome 11p14.
Identifier: DOID:0061124
Synonyms: autosomal recessive deafness 125; DFNB125; HEARING LOSS, AUTOSOMAL RECESSIVE 125
Parent terms: is a autosomal recessive nonsyndromic deafness
